Organism: Mus musculus
Source: MSigDB 2026.2.Mm, Mammalian Phenotype Ontology

Members (14):
Lmnb1, Lmna, Psen1, Mmp2, Wnt9a, Ednra, Bnc2, Gli3, Anxa1, Sp3, Itgb1bp1, Fgfr3, Sh3pxd2b, Casp3

Set: MP_ABNORMAL_SAGITTAL_SUTURE_MORPHOLOGY
any structural anomaly of the dense, fibrous connective tissue joint between the parietal bones
Exact source: MP:0003843
